Gene set: PKCI
Species: Homo sapiens
Database: Harmonizome dataset Kinase Library Serine Threonine Kinome Atlas
Description: protein kinase C, iota. This gene encodes a member of the protein kinase C (PKC) family of serine/threonine protein kinases. The PKC family comprises at least eight members, which are differentially expressed and are involved in a wide variety of cellular processes. This protein kinase is calcium-independent and phospholipid-dependent. It is not activated by phorbolesters or diacylglycerol. This kinase can be recruited to vesicle tubular clusters (VTCs) by direct interaction with the small GTPase RAB2, where this kinase phosphorylates glyceraldehyde-3-phosphate dehydrogenase (GAPD/GAPDH) and plays a role in microtubule dynamics in the early secretory pathway. This kinase is found to be necessary for BCL-ABL-mediated resistance to drug-induced apoptosis and therefore protects leukemia cells against drug-induced apoptosis. There is a single exon pseudogene mapped on chromosome X. [provided by RefSeq, Jul 2008] (NCBI Entrez Gene Database, 5584)
Set type: kinase
Association: substrate-kinase associations from high-thorughput phosphoproteomics data
Measurement: protein phosphorylation by PSPA

Genes (100):
NUMB TRA2A H2BC3 MARCKSL1 PLXNB1 SSTR5 ORAI1 HEXIM1 ARHGAP35 VDR TNNI3 ATF1 GANAB LEMD2 NOLC1 FXYD1 GRM7 NR2F6 TWIST1 SPN CREB1 IL2RA DDX20 UBE2O BTK
PRICKLE3 ARHGAP9 PA2G4 TACSTD2 S1PR1 CENPA RASAL3 CDC42BPA CRYBG1 FRMD4B SELL TNFRSF1A PPP2R5A SHC1 TOR4A EGFR PLEK SOX9 SRSF7 SRSF2 AKAP5 NEO1 P2RY2 ERBB2 STK39
PTPN12 ZCCHC17 DSP CHERP AEBP2 PLEKHN1 RASGRP3 PHF2 DRD2 PEBP1 ANKRD33B CDCA2 PPHLN1 PTPN22 KDM1A FHOD1 ILF3 CYTH2 BLTP2 AGAP3 DOCK8 SRSF10 FGG ABCB1 MIDEAS
PRM2 PITPNB NHERF1 SUN1 NOP56 KCNJ16 LIMK2 DGAT1 KCNH2 CDC25A RALA REV3L MORC3 COIL SUPT16H DUOX1 DAPK3 MAP3K11 ATOSB SRRM2 KCNK9 LLGL2 LLGL1 MARCKS KCNK12
